methylammonium transmembrane transport
Sus scrofa, Gene Ontology annotations

The process in which methylammonium is transported across a membrane.

Identifier: GO:0072489
Synonyms: methylammonium membrane transport
Parent terms: is a methylammonium transport; is a transmembrane transport
Aspect: biological process
Evidence codes: IEA electronic annotation

Genes annotated directly (2):
- RHAG (Rh associated glycoprotein): involved in, IEA
- AQP8 (aquaporin 8): involved in, IEA
